p53 binding
Xenopus tropicalis, Gene Ontology annotations

Binding to one of the p53 family of proteins.

Identifier: GO:0002039
Parent terms: is a protein binding
Aspect: molecular function
Evidence codes: IBA biological aspect of ancestor; IEA electronic annotation; ISS sequence or structural similarity

Genes annotated directly (5):
- ppp1r13b (protein phosphatase 1 regulatory subunit 13B): enables, IEA; IBA
- ppp1r13l (protein phosphatase 1 regulatory subunit 13 like): enables, IEA; IBA
- taf3 (TATA-box binding protein associated factor 3): enables, IBA
- tp53bp2 (tumor protein p53 binding protein 2): enables, IEA; IBA
- usp10 (ubiquitin specific peptidase 10): enables, ISS

Genes annotated directly: enables, IEA (4):
chd8, ehmt2, mapkapk5, ehmt1
